n340790
Homo sapiens, LncTarD

Negatively regulated targets (1):
- miR-1254: Thyroid cancer, sponge, tumorigenesis(+); PMID 28559970
